SRF (serum response factor)
Homo sapiens, LncTarD

Positively regulated targets (1):
- HOTAIR (HOX transcript antisense RNA): Gastric adenocarcinoma, transcriptional regulation, cell proliferation(-);cell invasion(-); Breast cancer, transcriptional regulation, prognosis(-); PMID 28251884, 28069441
